Set: Fetal Development-L2-Stomach-Erythroblasts
Species: Homo sapiens
Database: Enrichr library Azimuth 2023
Set type: marker genes of a cell type
Resource: https://azimuth.hubmapconsortium.org/

Genes (9):
RNF224, HBG2, HBM, HEMGN, ALAS2, CIAPIN1, SLC4A1, SNX16, H1-4
